# 8430419L09Rik

Organism: Mus musculus
Source: miEAA, miRTarBase mature

microRNAs (2):
- mmu-miR-149-5p
- mmu-miR-7b-5p
